Gene list: translation factor activity, RNA binding (GO:0008135)
Species: Saccharomyces cerevisiae
Database: YeastEnrichr library GO Molecular Function 2018
Set type: genes annotated to a Gene Ontology molecular function

Genes (44):
AIM23, ANB1, CDC33, CLU1, EFT1, EFT2, FUN12, GCD1, GCD11, GCD2, GCD6, GCD7, GCN3, HBS1, HCR1, HEF3, HYP2, IFM1, MEF1, MEF2, NIP1, PET122, PRT1, RPG1, SKI7,
SUI1, SUI2, SUI3, TEF1, TEF2, TEF4, TIF1, TIF11, TIF2, TIF3, TIF34, TIF35, TIF4631, TIF4632, TIF5, TMA64, TUF1, YEF3, YGR054W
